Conus episcopatus: curated Gene Ontology annotations
Source: UniProt-GOA
Evidence codes: EXP inferred from experiment

extracellular region (cellular component, GO:0005576)
- P56638 (Alpha-conotoxin EpI): located in, EXP PMID:9624161
